# PMC10992626__F2

Organism: Homo sapiens
Source: Harmonizome dataset PFOCR Pathway Figure Associations 2024
Set type: pathway
Association: protein-pathway associations extracted from figures in published literature
Measurement: association by literature curation

Simplified illustration showing key pathways involved in disc degeneration (Pathway Figure Optical Character Recognition, )

Genes (8):
- ADAMTS4 (ADAM metallopeptidase with thrombospondin type 1 motif 4)
- SDC4 (syndecan 4)
- STAT3 (signal transducer and activator of transcription 3)
- TNF (tumor necrosis factor)
- ADAMTS5 (ADAM metallopeptidase with thrombospondin type 1 motif 5)
- LRP1 (LDL receptor related protein 1)
- ACAN (aggrecan)
- JAK2 (Janus kinase 2)

Study: PMC10992626
Link: https://pfocr.wikipathways.org/figures/PMC10992626__F2.html
